# JNK-IN-8

Organism: Homo sapiens
Source: KEA3, KinomeScan library
Content: kinases bound by a drug in KINOMEscan assays

Kinases bound (32):
KIT, MAPK10, STK3, ULK3, IRAK1, MAPK8, PGFRB, RIOK2, MYLK4, ERK3, PI42C, LRRK2, STK17A, ABL1, INSR, CSNK2A2, SGK3, MKNK2, MET, FLT3, CDK7, PTK2, MK09, DYRK2, PRKX,
CSF1R, MK11, TTK, HIPK4, MYLK2, CSNK1D, ROCK2
